microRNA set: ATP-binding cassette (ABC) transporter complex (GO:0043190)
Species: Homo sapiens
Database: miEAA, GO Annotations indirect mature

microRNAs (161):
hsa-let-7b-5p, hsa-miR-1-3p, hsa-miR-106a-5p, hsa-miR-106b-5p, hsa-miR-1207-5p, hsa-miR-1226-3p, hsa-miR-124-3p, hsa-miR-1273h-5p, hsa-miR-1292-3p, hsa-miR-130a-3p, hsa-miR-130b-3p, hsa-miR-130b-5p, hsa-miR-1470, hsa-miR-149-3p, hsa-miR-150-5p, hsa-miR-1587, hsa-miR-17-5p, hsa-miR-181b-2-3p, hsa-miR-181b-3p, hsa-miR-1827, hsa-miR-186-3p, hsa-miR-1910-3p, hsa-miR-1976, hsa-miR-19a-5p, hsa-miR-19b-1-5p,
hsa-miR-19b-2-5p, hsa-miR-19b-3p, hsa-miR-20a-5p, hsa-miR-20b-5p, hsa-miR-218-1-3p, hsa-miR-2467-3p, hsa-miR-26b-3p, hsa-miR-26b-5p, hsa-miR-301a-3p, hsa-miR-301b-3p, hsa-miR-302a-3p, hsa-miR-302b-3p, hsa-miR-302c-3p, hsa-miR-302d-3p, hsa-miR-302e, hsa-miR-30b-3p, hsa-miR-3123, hsa-miR-3191-5p, hsa-miR-3192-5p, hsa-miR-320a-3p, hsa-miR-320b, hsa-miR-320c, hsa-miR-320d, hsa-miR-320e, hsa-miR-335-5p,
hsa-miR-3612, hsa-miR-3620-5p, hsa-miR-3664-5p, hsa-miR-3666, hsa-miR-3689a-3p, hsa-miR-3689b-3p, hsa-miR-3689c, hsa-miR-372-3p, hsa-miR-373-3p, hsa-miR-377-5p, hsa-miR-384, hsa-miR-3919, hsa-miR-411-5p, hsa-miR-4257, hsa-miR-4279, hsa-miR-4290, hsa-miR-4295, hsa-miR-4326, hsa-miR-4420, hsa-miR-4429, hsa-miR-4438, hsa-miR-4492, hsa-miR-4498, hsa-miR-4530, hsa-miR-4537,
hsa-miR-454-3p, hsa-miR-455-3p, hsa-miR-4644, hsa-miR-4656, hsa-miR-4659a-5p, hsa-miR-4659b-5p, hsa-miR-4671-3p, hsa-miR-4675, hsa-miR-4714-3p, hsa-miR-4722-3p, hsa-miR-4722-5p, hsa-miR-4728-5p, hsa-miR-4731-5p, hsa-miR-4741, hsa-miR-4753-3p, hsa-miR-4763-3p, hsa-miR-4768-3p, hsa-miR-4768-5p, hsa-miR-4776-3p, hsa-miR-4783-5p, hsa-miR-484, hsa-miR-485-5p, hsa-miR-490-3p, hsa-miR-498-5p, hsa-miR-5001-3p,
hsa-miR-5001-5p, hsa-miR-5089-5p, hsa-miR-512-3p, hsa-miR-519d-3p, hsa-miR-520a-3p, hsa-miR-520b-3p, hsa-miR-520c-3p, hsa-miR-520d-3p, hsa-miR-520e-3p, hsa-miR-520g-3p, hsa-miR-520h, hsa-miR-526b-3p, hsa-miR-5571-3p, hsa-miR-5589-5p, hsa-miR-5590-5p, hsa-miR-603, hsa-miR-6080, hsa-miR-6086, hsa-miR-6089, hsa-miR-618, hsa-miR-619-5p, hsa-miR-634, hsa-miR-6499-3p, hsa-miR-650, hsa-miR-6504-3p,
hsa-miR-6506-5p, hsa-miR-6511a-5p, hsa-miR-6516-5p, hsa-miR-653-3p, hsa-miR-6721-5p, hsa-miR-6727-3p, hsa-miR-6747-3p, hsa-miR-6771-3p, hsa-miR-6778-3p, hsa-miR-6779-5p, hsa-miR-6780a-5p, hsa-miR-6785-5p, hsa-miR-6791-3p, hsa-miR-6799-5p, hsa-miR-6808-5p, hsa-miR-6809-3p, hsa-miR-6823-5p, hsa-miR-6829-3p, hsa-miR-6829-5p, hsa-miR-6833-3p, hsa-miR-6836-3p, hsa-miR-6866-5p, hsa-miR-6883-5p, hsa-miR-6893-5p, hsa-miR-7106-5p,
hsa-miR-7112-5p, hsa-miR-7113-5p, hsa-miR-7151-3p, hsa-miR-762, hsa-miR-767-5p, hsa-miR-7851-3p, hsa-miR-7975, hsa-miR-8485, hsa-miR-922, hsa-miR-93-5p, hsa-miR-940
